# phosphatidylinositol dephosphorylation

Organism: Arabidopsis thaliana
Source: Gene Ontology annotations
Aspect: biological process
Evidence codes: IBA biological aspect of ancestor; IDA direct assay; IEA electronic annotation; IGI genetic interaction

The process of removing one or more phosphate groups from a phosphatidylinositol.

Genes annotated directly (9):
- IP5PI (inositol polyphosphate 5-phosphatase I): involved in, IDA PMID:23658066; IEA; IBA
- PEN2: acts upstream of or within, IDA PMID:21864294
- AT1G71710 (DNAse I-like superfamily protein): involved in, IDA PMID:21677096; IEA; IBA
- CVL1 (CVP2 like 1): involved in, IDA PMID:19473324; IDA PMID:21677096; IDA PMID:23658066; IGI with CVP2 PMID:25813544; 2 more
- IP5PII (myo-inositol polyphosphate 5-phosphatase 2): involved in, IDA PMID:23658066; IEA; IBA
- 5PTASE11 (inositol polyphosphate 5-phosphatase 11): acts upstream of or within, IDA PMID:15181205 | involved in, IDA PMID:18392779; IEA
- PTEN1 (Calcium/lipid-binding (CaLB) phosphatase): involved in, IDA PMID:12368500
- CVP2 (DNAse I-like superfamily protein): involved in, IDA PMID:19473324; IGI with CVL1 PMID:25813544; IEA; IBA
- AT2G01900 (DNAse I-like superfamily protein): involved in, IDA PMID:23658066; IEA; IBA

Genes annotated directly: involved in, IEA (7):
- 5PTase14 (endonuclease/exonuclease/phosphatase family protein)
- FRA3 (Endonuclease/exonuclease/phosphatase family protein)
- 5PTase12 (Endonuclease/exonuclease/phosphatase family protein)
- 5PTASE13 (Endonuclease/exonuclease/phosphatase family protein)
- IMPL1 (myo-inositol monophosphatase like 1)
- HL (HAL2-like protein)
- VTC4 (Inositol monophosphatase family protein)

Genes annotated directly: involved in, IEA; IBA (9):
AT1G17340 AT2G37440 AT3G14205 AT3G43220 AT3G63240 AT5G04980 AT5G20840 ATSAC1 BST1

Genes annotated directly: involved in, IBA (5):
- ATSAC1B (Phosphoinositide phosphatase family protein)
- MTM1
- MTM2 (Myotubularin-like phosphatases II superfamily)
- RHD4 (Phosphoinositide phosphatase family protein)
- SAC8 (SAC domain-containing protein 8)

Identifier: GO:0046856
Synonyms: phosphoinositide dephosphorylation
Parent terms: is a phosphatidylinositol metabolic process; is a phospholipid dephosphorylation
